Set: regulation of mRNA stability
Species: Homo sapiens
Database: Harmonizome dataset GO Biological Process Annotations 2025
Description: Any process that modulates the propensity of mRNA molecules to degradation. Includes processes that both stabilize and destabilize mRNAs. (Gene Ontology, GO_0043488)
Link: http://amigo.geneontology.org/amigo/term/GO:0043488
Set type: biological process
Association: gene-biological process associations from curated gene annotations
Measurement: association by literature curation

Genes (81):
- ELAVL1 (ELAV like RNA binding protein 1)
- METTL3 (methyltransferase 3, N6-adenosine-methyltransferase complex catalytic subunit)
- SENP1 (SUMO specific peptidase 1)
- ZAR1 (zygote arrest 1)
- FASTK (Fas activated serine/threonine kinase)
- AXIN2 (axin 2)
- NANOS1 (nanos C2HC-type zinc finger 1)
- FASTKD5 (FASTK mitochondrial RNA regulator 5)
- ALKBH5 (alkB homolog 5, RNA demethylase)
- MAPKAPK2 (MAPK activated protein kinase 2)
- E2F1 (E2F transcription factor 1)
- ZFP36L1 (ZFP36 like 1 zinc finger CCCH-type)
- PABPC1 (poly(A) binding protein cytoplasmic 1)
- ROCK1 (Rho associated coiled-coil containing protein kinase 1)
- PIAS4 (protein inhibitor of activated STAT 4)
- YTHDF2 (YTH N6-methyladenosine RNA binding protein F2)
- METTL16 (methyltransferase 16, RNA N6-adenosine)
- PAIP1 (poly(A) binding protein interacting protein 1)
- NOCT (nocturnin)
- DHX36 (DEAH-box helicase 36)
- THRAP3 (thyroid hormone receptor associated protein 3)
- FTO (FTO alpha-ketoglutarate dependent dioxygenase)
- VIM (vimentin)
- FASTKD4 (FASTK mitochondrial RNA regulator 4)
- NANOS2 (nanos C2HC-type zinc finger 2)
- MEIOC (meiosis specific with coiled-coil domain)
- ZFP36L2 (ZFP36 like 2 zinc finger CCCH-type)
- APEX1 (apurinic/apyrimidinic endodeoxyribonuclease 1)
- FXR2 (FMR1 autosomal homolog 2)
- RIDA (reactive intermediate imine deaminase A)
- RBM24 (RNA binding motif protein 24)
- ROCK2 (Rho associated coiled-coil containing protein kinase 2)
- RBM33 (RNA binding motif protein 33)
- FAM76B (family with sequence similarity 76 member B)
- KHSRP (KH-type splicing regulatory protein)
- FASTKD1 (FASTK mitochondrial RNA regulator 1)
- NRDE2 (NRDE-2, necessary for RNA interference, domain containing)
- TENT5D (terminal nucleotidyltransferase 5D)
- GIGYF2 (GRB10 interacting GYF protein 2)
- NANOS3 (nanos C2HC-type zinc finger 3)
- QKI (QKI, KH domain containing RNA binding)
- ZC3H14 (zinc finger CCCH-type containing 14)
- FASTKD2 (FASTK mitochondrial RNA regulator 2)
- EIF4ENIF1 (eukaryotic translation initiation factor 4E nuclear import factor 1)
- TENT5B (terminal nucleotidyltransferase 5B)
- MEX3D (mex-3 RNA binding family member D)
- YTHDF3 (YTH N6-methyladenosine RNA binding protein F3)
- PRKCD (protein kinase C delta)
- CARHSP1 (calcium regulated heat stable protein 1)
- HNRNPU (heterogeneous nuclear ribonucleoprotein U)
- PCBP4 (poly(rC) binding protein 4)
- IREB2 (iron responsive element binding protein 2)
- FMR1 (fragile X messenger ribonucleoprotein 1)
- TENT5A (terminal nucleotidyltransferase 5A)
- TAF15 (TATA-box binding protein associated factor 15)
- YTHDF1 (YTH N6-methyladenosine RNA binding protein F1)
- FASTKD3 (FASTK mitochondrial RNA regulator 3)
- SERBP1 (SERPINE1 mRNA binding protein 1)
- DCP2 (decapping mRNA 2)
- SLC11A1 (solute carrier family 11 member 1)
- NPM1 (nucleophosmin 1)
- PRKCA (protein kinase C alpha)
- TENT5C (terminal nucleotidyltransferase 5C)
- METTL14 (methyltransferase 14, N6-adenosine-methyltransferase non-catalytic subunit)
- YBX1 (Y-box binding protein 1)
- IGF2BP1 (insulin like growth factor 2 mRNA binding protein 1)
- LARP1 (La ribonucleoprotein 1, translational regulator)
- PDE12 (phosphodiesterase 12)
- CSDC2 (cold shock domain containing C2)
- ZFP36 (ZFP36 zinc finger CCCH-type)
- FUS (FUS DNA/RNA binding protein)
- GDNF (glial cell derived neurotrophic factor)
- CELF1 (CUGBP Elav-like family member 1)
- CIRBP (cold inducible RNA binding protein)
- FXR1 (FMR1 autosomal homolog 1)
- RC3H1 (ring finger and CCCH-type domains 1)
- CPAMD8 (C3 and PZP like alpha-2-macroglobulin domain containing 8)
- PUM1 (pumilio RNA binding family member 1)
- PUM2 (pumilio RNA binding family member 2)
- AKT1 (AKT serine/threonine kinase 1)
- DND1 (DND microRNA-mediated repression inhibitor 1)
